Organism: Homo sapiens
Source: miEAA, miRTarBase mature

microRNAs (1):
hsa-miR-22-3p

microRNA set: ELP5
